# D1 Medium spiny neuron(D1 MSN), Nucleus accumbens

Organism: Mus musculus
Source: CellMarker 2.0
Tissue: Nucleus accumbens
Condition: normal

Marker genes (6):
- Calb1 (calbindin 1): experiment (PMID 33308478)
- Drd1 (dopamine receptor D1): experiment (PMID 34663959)
- Pdyn (prodynorphin): experiment (PMID 33308478)
- Rgs4 (regulator of G-protein signaling 4): experiment (PMID 33308478)
- Tac1 (tachykinin 1): experiment (PMID 33308478)
- Wfs1 (wolframin ER transmembrane glycoprotein): experiment (PMID 33308478)

Papers: A Molecular Calcium Integrator Reveals a Striatal Cell Type Driving Aversion. Cell 2020 (PMID 33308478) | Decoding molecular and cellular heterogeneity of mouse nucleus accumbens. Nature neuroscience 2021 (PMID 34663959)
